Disease: PROSTATE CANCER, SOMATIC
Species: Homo sapiens
Database: DisGeNET, all sources
UMLS: C4015779
Class: Neoplastic Process

Score 0.1 to 0.3 (6):
AR, ZFHX3, KLF6, PTEN, MAD1L1, CHEK2
